Organism: Homo sapiens
Source: ChEA3 tissue library, pancreas
Content: genes co-expressed with the factor in samples of this tissue

Co-expressed genes (300):
PARG, ZNF845, NEDD1, OBI1, RAP2A, BLOC1S5, GTF2E1, RNGTT, ZNF449, OSBPL8, DCP2, RPS6KC1, ZNF180, ZNF45, MAP3K7, ZNF443, CARNMT1, ZNF227, CCDC117, ZNF613, GABPA, DDX50, HMGN4, LRRC40, CUL5,
ZMYM4, AGPS, UBA3, RPAP3, RHOT1, ZNF569, CSNK1G3, PHF6, MIOS, GTF2A1, RAPGEF6, DCUN1D1, KBTBD8, STX6, MFAP1, SP3, ZNF17, EIF3E, JADE3, ZNF143, ZKSCAN4, WDCP, STK26, RDX, THAP12,
TTC33, SPAST, CEP70, TMLHE, ACTR3, ZNF146, SHLD2, MOB1A, IPO11, CRNKL1, RP2, COP1, STYX, OSBPL11, CREB1, CWC22, MEX3C, AL022067.1, CUL4B, PRKD3, CDYL, STAG1, DCUN1D4, ZNF625-ZNF20, HMG20A,
PIK3CA, NXT2, NOL11, CRKL, HNRNPLL, ZNF484, TAF5, MTM1, MAT2B, AKAP10, CDK17, NUP50, SCYL2, TRMT1L, TXNDC16, ATG5, CAPZA1, PPID, NKRF, BTBD10, RMI1, LARP4, NFYB, OXNAD1, ZNF322,
CDC40, ZNF260, ORC3, MBLAC2, RAB8B, PMS1, CDK8, ZNF14, PIKFYVE, HSPA4, AL109923.1, SNX6, NACA, NFYA, SMARCA5, BBS9, ATP11C, STRADB, ZNF286A, STRN, USP32, ZFP69B, POT1, HYCC1, RECQL,
AC084219.2, SNX2, NFXL1, XRN2, BIRC2, RMND5A, TCF12, OTUD6B, SET, RPL39, MAK16, RAB6A, KAT14, FBXO38, CAAP1, ARHGAP19, BMP2K, NUP133, EXOC6, AMD1, WDR48, FGFR1OP2, ZSCAN16, RIOK1, USP28,
DYNC1LI1, ABRAXAS2, SERBP1, G3BP1, DNAJA2, GDI2, ZNF235, CDC23, SIKE1, RNF2, TFAM, PGM2, URI1, ZBED8L, ZNF670, ZNF879, ZNF41, ZFP69, SGTB, SNX16, ZNF852, MAP2K4, ARMC8, ZMAT2, ZFP1,
ZFX, ZNF624, WDR41, YBX1, ATG4C, OPA1, HAUS6, SLF1, ALKBH8, HBS1L, AGO1, PDCD10, TCAIM, DDX6, DCPH1, ANKRD40, ZMYM1, CNOT6, UGP2, GXYLT1, CNOT8, RPL26, QKI, RC3H2, CAP1,
C18orf54, VTA1, CCDC121, CCDC134, MTPN, PLEKHA8, COPS2, SEPTIN7, CORO1C, TRIM23, RP11-849F2.7, EIF4E2, DDX20, ZNF510, C4orf46, NAP1L1, NSUN3, RP11-641D5.1, CUL2, RABEP1, XRCC5, MSH6, BZW1P2, ZNF627, CPSF3,
RP11-438J1.1, HNRNPF, SAXO6, TTC27, ASB7, RPL36A, ZNF416, TCEA1, RBBP9, G2E3, FOXN2, RNF20, METTL4, TBL1XR1, CDK19, ZSCAN23, MOSPD1, MRPS31P4, ZNF420, ABCB7, ZCCHC7, SMARCAD1, TOP2B, TENT2, CDC73,
FAM114A2, IPO8, CEP120, AASDHPPT, ZNF182, ZNF816, AP000275.65, UBA6, C3orf38, DCAF17, NBN, GIN1, PAPOLG, RPS3A, CTD-3138B18.4, LANCL1, RAB43P1, KLHL14, RAP2C, NCOA4, ATF2, DNA2, NUP54, ZNF267, FSBP,
OMA1, RRAS2, DCLRE1A, DCAF6, LYSMD3, LEO1, HNRNPC, UBA2, ZDHHC20, FIG4, ANP32A, RPA1, RNF34, APAF1, CCDC43, CLPX, ZBTB34, EXOC2, CCT2, FRAT2, PTP4A2, STAU2, ZNF680, MSL2, RP11-15K19.2

Transcription factor: ZNF184 (zinc finger protein 184)
